GO term: regulation of lipid metabolic process
Species: Nakaseomyces glabratus CBS 138
Database: Gene Ontology annotations
Description: Any process that modulates the frequency, rate or extent of the chemical reactions and pathways involving lipids.
Identifier: GO:0019216
Synonyms: regulation of lipid metabolism
Parent terms: is a regulation of primary metabolic process
Regulates: regulates lipid metabolic process
Child terms with annotated genes: regulation of steroid metabolic process (1); negative regulation of lipid metabolic process (2); regulation of lipid biosynthetic process (3); regulation of phospholipid metabolic process (2)
Aspect: biological process
Evidence codes: IMP mutant phenotype

Genes annotated directly (3):
- BCR1: acts upstream of or within, IMP PMID:34302701
- MED16: acts upstream of or within, IMP PMID:34302701
- YAP3 (Yap3p): acts upstream of or within, IMP PMID:34302701

Further genes annotated to more specific terms (3):
- CAGL0K01331g
- CAGL0K06699g
- DAP1 (Dap1p)
